# GNE-493

Organism: Homo sapiens
Source: Probes & Drugs

Targets (7):
- PIK3CB (phosphatidylinositol-4,5-bisphosphate 3-kinase catalytic subunit beta): biochemical pActivity 7.92
- MTOR (mechanistic target of rapamycin kinase): biochemical pActivity 7.52
- PIK3CD (phosphatidylinositol-4,5-bisphosphate 3-kinase catalytic subunit delta): biochemical pActivity 7.8
- PIK3CG (phosphatidylinositol-4,5-bisphosphate 3-kinase catalytic subunit gamma): biochemical pActivity 7.8
- SYK (spleen associated tyrosine kinase): biochemical pActivity 6.43
- MAP3K9 (mitogen-activated protein kinase kinase kinase 9): biochemical pActivity 6.23
- PIK3CA (phosphatidylinositol-4,5-bisphosphate 3-kinase catalytic subunit alpha): biochemical pActivity 8.5
